Organism: Homo sapiens
Source: Enrichr library HuBMAP ASCTplusB augmented 2022
Set type: marker genes of a cell type
Resource: https://hubmapconsortium.github.io/ccf-asct-reporter/

Genes (104):
PPARG OTUD7A COL14A1 MATN2 IGFBP3 IRF7 CSF1 FHL1 ZNF512 CGNL1 MC1R D2HGDH GDPD3 SLC22A3 RP13-104F24.1 BCL6B PFN1 TNFRSF14 KCNAB2 POU2F2 ATP8B4 SETD7 JCAD CD69 DCN
RBP5 MXRA7 SQSTM1 AVPR1A HAPLN3 YBX3 ASPN PABPC5 LRRC2 PRNP MS4A2 SOX18 ITGA9 GIMAP1 PDZRN3 OSBPL7 THSD7A FAM156B DUSP3 SNX9 TIMP3 TMC8 PPP1R3C LAMP1 ARHGEF15
LRP1 ANAPC16 GNRH1 NTRK2 THEMIS2 ABHD14B ADAMTSL1 CTSL CALD1 GBGT1 FGL2 NRP1 SNAI2 LGI2 SLA GRTP1 SLC5A9 PKIG SLFN11 DSTN CEACAM1 IDS MFGE8 VWCE FO538757.1
RP11-574K11.31 KIT MLKL HEXIM1 SCNN1D SRSF4 TMEM43 EVPL ZEB1 TSHZ2 RNASE1 TSNARE1 CD84 VIPR2 IGFBP7 PNPLA7 SLC49A3 C3orf70 FAM78B ZFYVE28 ECM1 HLA-DRA PRLHR CD93 ADGRF5
RPL19 SMPDL3A LYRM9 MKNK2

Gene list: Mast cell - Uterus
